GO term: zinc ion transmembrane transporter activity
Species: Arabidopsis thaliana
Database: Gene Ontology annotations
Description: Enables the transfer of zinc (Zn) ions from one side of a membrane to the other.
Identifier: GO:0005385
Parent terms: is a transition metal ion transmembrane transporter activity
Child terms with annotated genes: P-type zinc transporter activity (3)
Aspect: molecular function
Evidence codes: IBA biological aspect of ancestor; IDA direct assay; IEA electronic annotation; IMP mutant phenotype; TAS traceable author statement

Genes annotated directly (10):
- AT2G04620 (zinc transporter-like protein): enables, IEA
- AT3G12100 (Cation efflux family protein): enables, IEA
- IRT1 (iron-regulated transporter 1): enables, TAS PMID:11500563; IEA; IBA
- IRT2 (iron regulated transporter 2): enables, TAS PMID:11500563; IEA; IBA
- IRT3 (iron regulated transporter 3): enables, IMP PMID:19210716; IEA; IBA
- ZAT (zinc transporter): enables, IMP PMID:10069843; IDA PMID:16038907; IBA
- ZIP1 (zinc transporter 1 precursor): enables, TAS PMID:11500563; IDA PMID:9618566; IEA; IBA
- ZIP2 (ZRT/IRT-like protein 2): enables, TAS PMID:11500563; IBA
- ZIP3 (zinc transporter 3 precursor): enables, TAS PMID:11500563; IDA PMID:9618566; IEA; IBA
- ZIP4: enables, IMP PMID:20479230; IEA; IBA

Genes annotated directly: enables, IEA; IBA (7):
ZIP10, ZIP12, ZIP5, ZIP6, ZIP7, ZIP8, ZIP9

Genes annotated directly: enables, IBA (6):
- MTPA1 (Cation efflux family protein)
- AT3G20870 (ZIP metal ion transporter family)
- MTPA2 (metal tolerance protein A2)
- IAR1 (ZIP metal ion transporter family)
- MTPB1 (metal tolerance protein B1)
- ZIP11 (zinc transporter 11 precursor)

Further genes annotated to more specific terms (3):
- HMA2 (heavy metal atpase 2)
- HMA1 (heavy metal atpase 1)
- HMA4 (heavy metal atpase 4)
